# coassociation

Organism: Homo sapiens
Source: Harmonizome dataset GeneRIF Biological Term Annotations
Set type: biological term
Association: gene-biological term associations from literature-supported statements describing functions of genes
Measurement: association by literature curation

Genes (7):
CCR6, FOS, ICAM1, INSR, KIF18A, LDLR, PDIA6
